Organism: Homo sapiens
Source: Alliance of Genome Resources disease annotations
Evidence codes: IAGP association of genotype and phenotype; IEA electronic annotation; IEP expression pattern

Associated genes (3):
- AR (androgen receptor): implicated via orthology, IEA based on Ar (Mmu) | implicated, IAGP PMID:7970939; IAGP PMID:3186717; IAGP PMID:1487249; 4 more | marker via orthology, IEA based on Ar (Rno)
- FKBP4 (FKBP prolyl isomerase 4): implicated via orthology, IEA based on Fkbp4 (Mmu)
- KAT7 (lysine acetyltransferase 7): marker, IEP PMID:23707616

Disease: androgen insensitivity syndrome
A disorder of sexual development that is characterized by the inability of the cell to respond to androgens in individuals with a karyotype of 46,XY resulting in female physical traits but male genetic makeup.
Identifier: DOID:4674
Synonyms: AIS; androgen insensitivity syndromes; androgen receptor deficiency; Androgen Resistance Syndrome; androgen resistance syndromes; AR Deficiencies
Parent terms: is a X-linked monogenic disease; is a disorder of sexual development; is a syndrome; is a 46, XY Disorders of Sex Development
Child terms with annotated genes: partial androgen insensitivity syndrome (1)
